Ovine respiratory syncytial virus (strain WSU 83-1578): curated Gene Ontology annotations
Source: UniProt-GOA
Evidence codes: ISS sequence or structural similarity

host cell cytoplasm (cellular component, GO:0030430)
- M (Matrix protein): located in, ISS
- P (Phosphoprotein): located in, ISS
- 1C (Non-structural protein 1): located in, ISS
- N (Nucleoprotein): located in, ISS
- M2-1 (Protein M2-1): located in, ISS

host cell mitochondrion (cellular component, GO:0033650)
- 1B (Non-structural protein 2): located in, ISS
- 1C: located in, ISS

host cell nucleus (cellular component, GO:0042025)
- M: located in, ISS
- 1C: located in, ISS
- M2-1: located in, ISS

host cell plasma membrane (cellular component, GO:0020002)
- M: located in, ISS
